# dynamin family protein polymerization involved in membrane fission (GO:0003373)

Organism: Danio rerio
Source: FishEnrichr library GO Biological Process 2018
Set type: genes annotated to a Gene Ontology biological process

Genes (11):
- mxb (myxovirus (influenza) resistance B)
- si:dkey-32e23
- mxg (myxovirus (influenza virus) resistance G)
- mxd (myxovirus (influenza virus) resistance D)
- dnm1l (dynamin 1L)
- mxe (myxovirus (influenza virus) resistance E)
- opa1 (OPA1 mitochondrial dynamin like GTPase)
- mxf (myxovirus (influenza virus) resistance F)
- mxa (myxovirus (influenza) resistance A)
- si:dkeyp-110c12
- mxc (myxovirus (influenza virus) resistance C)
